# ZNF101 (zinc finger protein 101)

Organism: Homo sapiens
Source: ChEA3 tissue library, lung
Content: genes co-expressed with the factor in samples of this tissue

Co-expressed genes (300):
UPB1 RP11-820K3.3 SVOP SLC35G5 APELA NICN1 RP4-796I17.5 MTHFR RHBG POLR3K MTND2P24 NEDD8-MDP1 BIVM UROS ZBP1 RP11-1109M24.13 WDR59 UNGP1 SERBP1P1 TBC1D20 CTD-2192J16.17 MYO18A HSPD1P6 APEX2 CRIPTO
NAP1L6P L3MBTL4 ZNF587B MTCO1P53 SLC37A3 GEMIN6 POLR2M HES2 DNAAF10 RP11-209M4.1 ZNF577 NPAP1P2 EFCAB5 COQ4 DOCK8-AS1 TMEM116 GALNT9 CTD-2528L19.3 HEATR4 RP11-58E21.1 CLDN19 CCDC28A-AS1 MGC2752 PNISR LRTM2
FHIP2A PSMB7 OR10V3P NLRP8 NUDT6 PALM CCNP ZNF575 RP11-1109M24.14 WDR7 CEP135 PRKXP1 LAMC3 RP11-270M14.1 PLA2G2C AC113404.1 DGCR8 FANCE SLC3A1 CASQ1 SLC25A41 NMNAT1 CLNK DHFR2 PCDH11Y
BHMT2 HGSNAT MRPL48 WDR73 C19orf25 BRCA1 SLC9A4 SYT17 ZNF257 OLA1P2 KCNG4 ZBTB3 RP11-428G5.7 STEEP1 SLAMF6 RPSAP36 RP11-542C16.2 RUSC1 VAX1 BORCS7 DTWD1 KCNT1 PHF12 RADIL FRMPD1
KCNAB3 TBX19 GSDMA KLHL26 NME6 CRYGS PTCD2 NFATC4 ART3 LAX1 SLC19A4P DDX51 CYP1A2 CNGA1 ZNF283 CDC20B CLN3 POLR2J2 NUFIP1 KCTD19 MSH5 KREMEN1 AARD RP11-809N15.3 RP11-791G16.2
RBM3 LILRA2 EXO5 AC129778.2 KIAA1614 PRKN CACNB3 SLC38A6 KLB NIBAN3 SLC35A3 ADGRF2P GGA1 ZNF829 CCZ1B ZNF431 PCDHA9 LINC03042 RP11-570L14.1 PRSS27 KCNJ11 CDPF1 GIMAP2 ZNF850 AUNIP
HRK ASCC3 SPMIP8 ZNF611 MAGEA10 EIF1AD TMEM145 P2RX5-TAX1BP3 DDX50P1 AGPAT4 PCSK7 PEX16 SLC25A45 ANKS4B ZNF99 HCAR1 RPL5P4 CTD-2521M24.4 RP4-635E18.9 RP11-12A20.7 ADGRD2 CCNB3P1 STKLD1 BICRA COL9A1
RP11-44D5.1 PNPLA2 STX8 SH3GL1 ZBTB8B DNAH17 SSX5 KIAA1755 B3GALT5 RDH13 ZNF674 PABIR3 EEF1DP3 AZI2 CTD-2179L22.1 SDE2 ARID3B PDHX MAST1 MRPS31P5 RSPRY1 RP1-217P22.2 HYKK ELMOD3 PRKRA
RP11-483G21.3 IRGQ VTI1A SH2D3A TMC7 FBXO46 DISP2 RP11-586D19.1 MSRB2 PCDH11X RASL10B KLHL8 AIPL1 UNC45B OAZ2 RP11-331G2.6 C1orf167 KLHL35 ARHGAP42P4 WFDC8 RP11-461G12.2 NRDE2 SPIB ZNF85 INKA2
SLC1A2 ZNF347 ZNF724 FAIM RASGRP3 ZNF273 RABL2B TUBB4A RP11-15G8.1 MED15P9 ASB18 PTK6 ANKRD26 ZNF660 SLC52A1 LRRN4CL VPS33B CCDC74BP1 ZNF713 DCLRE1C ATP2B2 SYT5 GSTT4 MYL10 GFOD2
TRABD2A LCTL GRAMD4P3 RP11-753C18.8 PLEKHD1 LY6G5B MED18 ZNF8 ATP6V0A2 MAPDA AC025335.1 CCM2 ZFAND4 CREG2 GCNA H2AZP3 CTC-281F24.3 MRPL49P1 SUN3 RPL26P19 RP11-176H8.3 RPAIN GTF2H2C RP11-566K19.12 RP11-488C13.1
ZSCAN22 ZNF844 GNL2 MYT1L F8A1 KRTAP9-6 CACNG8 GREB1 UFC1 RBM20 SPATA31A7 AC092933.4 ZNF70 LSAMP CBX4 LMX1B KDM2B FRRS1L AACS CRACR2A ZNF843 PSPN CHCHD5 MYO15A MPV17L
